regulation of membrane potential
Caenorhabditis elegans, Gene Ontology annotations

Any process that modulates the establishment or extent of a membrane potential, the electric potential existing across any membrane arising from charges in the membrane itself and from the charges present in the media on either side of the membrane.

Identifier: GO:0042391
Parent terms: is a regulation of biological quality
Child terms with annotated genes: action potential (19); positive regulation of membrane potential (1); regulation of mitochondrial membrane potential (2); regulation of postsynaptic membrane potential (78); modulation of inhibitory postsynaptic potential (1); regulation of action potential (3)
Aspect: biological process
Evidence codes: IBA biological aspect of ancestor; IEA electronic annotation; IMP mutant phenotype

Genes annotated directly (1):
- eat-6 (Sodium/potassium-transporting ATPase subunit alpha): involved in, IMP PMID:8613772

Genes annotated directly: involved in, IBA (60):
cup-4, lgc-8, lgc-6, unc-38, acr-9, lgc-13, acr-19, lgc-15, pbo-5, acr-2, lgc-5, acr-10, lgc-22, acr-18, pezo-1, lgc-27, acr-24, lgc-21, acr-23, unc-63, lgc-4, unc-29, lgc-19, acr-3, lgc-30,
acr-6, lgc-1, lgc-25, acr-16, eat-2, lgc-11, des-2, unc-103, deg-3, lgc-10, lgc-14, acr-5, lgc-18, lgc-12, lev-8, lgc-17, lgc-29, lgc-26, lgc-7, acr-21, acr-25, acr-15, egl-2, lgc-9, acr-7,
lgc-16, acr-20, lev-1, acr-11, acr-8, lgc-20, acr-14, pbo-6, lgc-31, acr-17

Genes annotated directly: involved in, IEA (7):
- M02D8.3 (uncharacterized protein)
- gba-1 (Putative glucosylceramidase 1)
- unc-77 (Sodium leak channel NALCN)
- gba-2 (Putative glucosylceramidase 2)
- gba-4 (Putative glucosylceramidase 4)
- kqt-3 (Potassium voltage-gated channel subfamily KQT member 1)
- gba-3 (Putative glucosylceramidase 3)

Further genes annotated to more specific terms (68):
- lgc-57 (Glycine receptor subunit beta-type 4)
- flp-3 (TPLGTMRF-amide)
- unc-80 (Protein unc-80)
- kqt-2 (Ion transport domain-containing protein)
- shk-1 (Potassium voltage-gated channel protein shk-1)
- lgc-45 (Ligand-Gated ion Channel)
- mec-15 (F-box/WD repeat-containing protein mec-15)
- mod-1 (Serotonin-gated chloride channel mod-1)
- lgc-39 (Ligand-Gated ion Channel)
- kqt-1 (Potassium voltage-gated channel subfamily KQT member 5)
- flp-9 (KPSFVRF-amide 2)
- lgc-42 (Ligand-Gated ion Channel)
- lgc-36 (Ligand-Gated ion Channel)
- kvs-3 (BTB domain-containing protein)
- avr-14 (Ig-like domain-containing protein;Neurotransmitter-gated ion-channel ligand-binding domain-containing protein)
- kvs-2 (BTB domain-containing protein)
- mgl-2 (G-protein coupled receptors family 3 profile domain-containing protein)
- acc-4 (Acetylcholine-gated ion channel acc-4;Ligand-Gated ion Channel)
- acc-1 (Acetylcholine-gated chloride channel subunit acc-1;Ligand-gated ion channel 50)
- lgc-53 (Neur_chan_memb domain-containing protein)
- glr-6 (Glutamate receptor ionotropic, kainate 2;Ionotropic glutamate receptor C-terminal domain-containing protein)
- acc-2 (Acetylcholine-gated chloride channel subunit acc-2)
- kvs-1 (BTB domain-containing protein)
- lgc-56 (Ligand-Gated ion Channel;Ligand-gated ion channel 50)
- kvs-4 (BTB domain-containing protein;putative voltage-gated potassium channel subunit kvs-4)
- shw-3 (BTB domain-containing protein)
- glc-1 (Glutamate-gated chloride channel alpha)
- glr-4 (GLutamate Receptor family (AMPA))
- glr-1 (Glutamate receptor 1)
- lgc-54 (Ligand-Gated ion Channel)
- C09E9.1 (30S ribosomal protein S15;DNA_pol_B_exo1 domain-containing protein;Transposase;uncharacterized protein)
- lgc-40 (Ligand-Gated ion Channel)
- lgc-28 (Acetylcholine receptor-like protein cup-4)
- egl-36 (Potassium voltage-gated channel protein egl-36)
- gcy-9 (Receptor-type guanylate cyclase gcy-9)
- glr-2 (Glutamate receptor 2)
- lgc-46 (putative ligand-gated ion channel 46)
- glc-2 (Glutamate-gated chloride channel subunit beta)
- glr-5 (GLutamate Receptor family (AMPA))
- lgc-23 (Acetylcholine receptor-like protein cup-4)
- kvs-5 (BTB domain-containing protein)
- lgc-51 (Ligand-Gated ion Channel)
- F35H10.10 (G-protein coupled receptors family 3 profile domain-containing protein)
- glc-4 (Glutamate-gated ChLoride channel)
- lgc-41 (Ligand-Gated ion Channel)
- lgc-32 (Neurotransmitter-gated ion-channel ligand-binding domain-containing protein)
- lgc-49 (Ligand-Gated ion Channel)
- lgc-52 (Ligand-gated ion channel 50)
- acc-3 (Acetylcholine-gated chloride channel subunit acc-3)
- lgc-24 (Acetylcholine receptor-like protein cup-4)
- lgc-58 (Ligand-Gated ion Channel)
- glr-3 (Glutamate receptor ionotropic, kainate glr-3)
- exp-2 (BTB domain-containing protein)
- lgc-55 (Ligand-Gated ion Channel)
- lgc-47 (Ligand-gated ion channel 50)
- avr-15 (Ig-like domain-containing protein;Neurotransmitter-gated ion-channel transmembrane domain-containing protein)
- shl-1 (BTB domain-containing protein)
- gar-3 (Muscarinic acetylcholine receptor gar-3)
- lgc-50 (Ligand-gated ion channel 50)
- lgc-37 (Ligand-Gated ion Channel)
- lgc-33 (Neurotransmitter-gated ion-channel ligand-binding domain-containing protein)
- tmem-135 (Transmembrane protein 135 homolog)
- lgc-48 (Ligand-gated ion channel 50)
- exp-1 (Gamma-aminobutyric acid receptor exp-1)
- nmr-2 (Ionotropic glutamate receptor C-terminal domain-containing protein;PBPe domain-containing protein)
- glr-7 (GLutamate Receptor family (AMPA))
- lgc-44 (Neur_chan_LBD domain-containing protein)
- shw-1 (BTB domain-containing protein)
